Gene list: Golgi to lysosome transport (GO:0090160)
Species: Drosophila melanogaster
Database: FlyEnrichr library GO Biological Process GeneRIF Predicted zscore
Set type: genes predicted for the term from their co-expression with genes already linked to it

Genes (74):
ADD1, Als2, AP-1gamma, BicD, Brca2, btz, CG3632, Chd1, chif, chn, cno, Crag, CTCF, DAAM, dco, DIP2, disp, dx, E(bx), east, enok, Fcp1, fs(1)h, g, G9a,
gig, Girdin, Gug, H, hang, Hcs, Hip14, hop, Jarid2, jvl, Kap3, Kdm5, kis, mask, msl-1, Nedd4, nej, nito, Nup153, osa, Pak, par-1, PDZ-GEF, Polr2A, psq,
Ptp4E, Ranbp21, raptor, Rbcn-3A, RhoGAPp190, RhoGEF2, rictor, rno, Rok, Scm, scrib, Sec16, Sik3, Sirt1, skd, slpr, Sos, stx, Su(dx), Tlk, Tnks, Ubr3, wnd, woc
